Disease: Loeys-Dietz syndrome
Species: Xenopus tropicalis
Database: Alliance of Genome Resources disease annotations
Description: A syndrome that is characterized by increased risk of aortic aneurysm and dissection, elongated limbs, hypertelorism, bifid uvula and easy skin bruising due to mutations in TGFB3 that results in connective tissue defects.
Identifier: DOID:0050466
Synonyms: aortic and cerebral aneurysm with arterial tortuosity and skeletal manifestations; Loeys Dietz aortic aneurysm syndrome; Loeys Dietz syndrome, type 1A; Marfanoid disorder with craniosynostosis, type 2
Parent terms: is a autosomal dominant disease; is a Marfan syndrome; is a craniosynostosis; is a aortic aneurysm; is a Dissecting Aneurysm; is a Craniofacial Abnormalities
Child terms with annotated genes: Loeys-Dietz syndrome 6 (1); Loeys-Dietz syndrome 4 (1); Loeys-Dietz syndrome 2 (1); Loeys-Dietz syndrome 1 (1); Loeys-Dietz syndrome 3 (1)
Evidence codes: IEA electronic annotation

Associated genes (5):
- ormdl2 (ORMDL sphingolipid biosynthesis regulator 2): implicated via orthology, IEA based on ORM2 (Sce)
- tgfbr1 (transforming growth factor beta receptor I): implicated via orthology, IEA based on Tgfbr1 (Mmu)
- tgfb2 (transforming growth factor beta 2): implicated via orthology, IEA based on Tgfb2 (Mmu)
- tgfbr2 (transforming growth factor beta receptor 2): implicated via orthology, IEA based on Tgfbr2 (Mmu)
- ormdl1 (ORMDL sphingolipid biosynthesis regulator 1): implicated via orthology, IEA based on ORM2 (Sce)

Further genes annotated to more specific terms (2):
smad2, smad3
